GO term: oxidoreductase activity, acting on the CH-NH group of donors, NAD or NADP as acceptor
Species: Schizosaccharomyces pombe
Database: Gene Ontology annotations
Description: Catalysis of an oxidation-reduction (redox) reaction in which a CH-NH group acts as a hydrogen or electron donor and reduces NAD or NADP.
Identifier: GO:0016646
Parent terms: is a oxidoreductase activity, acting on the CH-NH group of donors
Child terms with annotated genes: dihydrofolate reductase activity (1); methylenetetrahydrofolate dehydrogenase (NAD+) activity (1); methylenetetrahydrofolate dehydrogenase (NADP+) activity (3); methylenetetrahydrofolate reductase [NAD(P)H] activity (2); pyrroline-5-carboxylate reductase activity (1); saccharopine dehydrogenase activity (2); FMN reductase [NAD(P)H] activity (1); flavin reductase (NADH) activity (1); riboflavin reductase [NAD(P)H] activity (1)
Aspect: molecular function
Evidence codes: ISS sequence or structural similarity

Genes annotated directly (1):
- SPOM_SPAP11E10.01 (ornithine cyclodeaminase family protein): enables, ISS

Further genes annotated to more specific terms (12):
- coq12 (NADH-dependent flavin oxidoreductase)
- ade9 (trifunctional formate-tetrahydrofolate ligase/methenyltetrahydrofolate cyclohydrolase/methylenetetrahydrofolate dehydrogenase)
- dfr1 (dihydrofolate reductase/ lysophospholipase fusion protein Dfr1)
- SPOM_SPCC4B3.06C (NADPH-dependent FMN reductase)
- pro3 (delta-1-pyrroline-5-carboxylate reductase)
- thf1 (C1-5,6,7,8-tetrahydrofolate (THF) synthase, trifunctional enzyme Thf1)
- lys3 (saccharopine dehydrogenase Lys3)
- aro2 (chorismate synthase)
- mtd1 (methylenetetrahydrofolate reductase)
- met9 (methylenetetrahydrofolate reductase Met9)
- lys9 (saccharopine dehydrogenase)
- met11 (methylenetetrahydrofolate reductase Met11)
